Organism: Rattus norvegicus
Source: miEAA, GO Annotations indirect mature

microRNAs (2):
rno-miR-146a-5p rno-miR-351-3p

microRNA set: antigen processing and presentation of exogenous peptide antigen via MHC class II (GO:0019886)
